Organism: Homo sapiens
Source: miEAA, miRPathDB GO Biological process mature

microRNAs (5):
hsa-miR-23a-3p, hsa-miR-148a-3p, hsa-miR-145-5p, hsa-miR-204-5p, hsa-miR-4678

microRNA set: negative regulation of smooth muscle cell migration
